# mucociliary clearance

Organism: Sus scrofa
Source: Gene Ontology annotations
Aspect: biological process
Evidence codes: IEA electronic annotation

The respiratory system process driven by motile cilia on epithelial cells of the respiratory tract by which mucus and associated inhaled particles and pathogens trapped within it are moved out of the airways.

Genes annotated directly (1):
- ODAD4 (outer dynein arm docking complex subunit 4): involved in, IEA

Identifier: GO:0120197
Synonyms: mucociliary transport
Parent terms: is a respiratory system process; is a epithelial cilium movement involved in extracellular fluid movement
